Organism: Homo sapiens
Source: Enrichr library GO Biological Process 2026
Set type: genes annotated to a Gene Ontology biological process
Resource: http://www.geneontology.org/

Genes (35):
GGCT, BIK, PTPMT1, CCAR2, BCL2L1, DNM1L, BOK, BBC3, BID, VPS35, ERBB4, THEM4, NAIF1, CLU, FZD9, ATP2A1, SOD2, CASP2, BAK1, SFN, BNIP3L, BCL2L10, BCL2, MCL1, TIMM50,
ATG3, BCL2A1, HSPD1, IFIT2, AIFM2, HK2, BNIP3, BCL2L2, CAMK2A, BAX

Set: Apoptotic Mitochondrial Changes (GO:0008637)
